foregut-midgut junction epithelium
Mus musculus, Alliance of Genome Resources curated wild-type expression

Identifier: EMAPA:16564
Parent terms: is a gut epithelium; part of foregut-midgut junction; part of foregut-midgut junction mucosa
Child terms with annotated genes: pancreas epithelium (476); pancreas primordium epithelium (22)
Aspect: anatomical structure
Further genes annotated only to more specific terms: 478

Genes expressed here (11):
- Appl2 (adaptor protein, phosphotyrosine interaction, PH domain and leucine zipper containing 2): (TS23, RNA in situ) PMID:21267068
- Arf4 (ARF GTPase 4): (TS23, RNA in situ) PMID:21267068
- Cd34 (CD34 antigen): (TS23, RNA in situ) PMID:21267068
- Cdh1 (cadherin 1): (TS16, immunohistochemistry) PMID:11960711
- Ctnnb1 (catenin beta 1): (TS14, immunohistochemistry) PMID:40081783
- Gpx7 (glutathione peroxidase 7): (TS23, RNA in situ) PMID:21267068
- Isl1 (ISL1 transcription factor, LIM/homeodomain): (TS16, immunohistochemistry) PMID:11960711
- Map3k7 (mitogen-activated protein kinase kinase kinase 7): (TS23, immunohistochemistry) PMID:12711537
- Neurog3 (neurogenin 3): (TS16, immunohistochemistry) PMID:11960711
- Syt1 (synaptotagmin I): (TS23, RNA in situ) PMID:21267068
- Zgpat (zinc finger, CCCH-type with G patch domain): (TS23, RNA in situ) PMID:21267068
